# tRNA (cytidine(32)-2'-O-ribose)-methyltransferase activity

Organism: Mus musculus
Source: Gene Ontology annotations
Aspect: molecular function
Evidence codes: IEA electronic annotation; ISO sequence orthology

Catalysis of the reaction: cytidine(32) in tRNA + S-adenosyl-L-methionine = 2'-O-methylcytidine(32) in tRNA + S-adenosyl-L-homocysteine + H+.

Genes annotated directly (1):
- Ftsj1 (FtsJ RNA 2'-O-methyltransferase 1): enables, IEA; ISO

Identifier: GO:0106339
Synonyms: tRNA (cytidine 32-2'-O)-methyltransferase activity; tRNA (cytidine(32)-2'-O)-methyltransferase activity
Parent terms: is a tRNA (cytidine) methyltransferase activity
